Relations of Homo sapiens IDUA in curated interaction databases, through Pathway Commons

IDUA interacts with ALPP (BioGRID) [PMID 33961781]; BTNL2 (BioGRID) [PMID 33961781]; C1QTNF9B (BioGRID) [PMID 33961781]; C1orf54 (BioGRID) [PMID 33961781]; CA10 (BioGRID) [PMID 33961781]; CA6 (BioGRID) [PMID 33961781]; CBLN4 (BioGRID) [PMID 33961781]; CFC1 (BioGRID) [PMID 33961781]; CGREF1 (BioGRID) [PMID 33961781]; CIT (BioGRID) [PMID 31586073]; CRP (BioGRID) [PMID 33961781]; CST11 (BioGRID) [PMID 33961781]; DNAJB9 (BioGRID) [PMID 33961781]; DNASE1L1 (BioGRID) [PMID 33961781]; ELSPBP1 (BioGRID) [PMID 33961781]; FBXO2 (BioGRID) [PMID 33961781]; FBXO6 (BioGRID) [PMID 32409323, 33961781]; FGFBP1 (BioGRID) [PMID 33961781]; FMOD (BioGRID) [PMID 33961781]; GGH (BioGRID) [PMID 33961781]; GIP (BioGRID) [PMID 33961781]; GPIHBP1 (BioGRID) [PMID 33961781]; IDS (BioGRID) [PMID 33961781]; IGLL5 (BioGRID) [PMID 33961781]; IL5RA (BioGRID) [PMID 33961781].
IDUA interacts with ISLR (BioGRID) [PMID 33961781]; KIF23 (BioGRID) [PMID 31586073]; KLK1 (BioGRID) [PMID 33961781]; LCN6 (BioGRID) [PMID 33961781]; LEP (BioGRID) [PMID 33961781]; LILRA5 (BioGRID) [PMID 33961781]; LLCFC1 (BioGRID) [PMID 33961781]; LY86 (BioGRID) [PMID 33961781]; LY9 (BioGRID) [PMID 33961781]; LYZL6 (BioGRID) [PMID 33961781]; MFAP4 (BioGRID) [PMID 33961781]; MPP3 (IntAct/HPRD) [PMID 16169070]; NAAA (BioGRID) [PMID 33961781]; NAGA (BioGRID) [PMID 33961781]; NCR3 (BioGRID) [PMID 33961781]; NPTX1 (BioGRID) [PMID 33961781]; OBSL1 (BioGRID) [PMID 31343991]; PDGFRA (BioGRID) [PMID 33961781]; PSCA (BioGRID) [PMID 33961781]; PTCH1 (BioGRID) [PMID 33961781]; RIGI (BioGRID) [PMID 32513696]; SCGB2A2 (IntAct/BioGRID) [PMID 28514442, 33961781]; SFTPC (BioGRID) [PMID 33961781]; SIRPD (BioGRID) [PMID 33961781]; SLURP1 (BioGRID) [PMID 33961781].
IDUA interacts with SYT1 (IntAct) [PMID 27036734]; TAFAZZIN (BioGRID) [PMID 33961781]; TMEM25 (BioGRID) [PMID 33961781]; TOP3B (BioGRID) [PMID 35748872]; TRIM67 (BioGRID) [PMID 36215168].